Organism: Homo sapiens
Source: Harmonizome dataset Rummagene Transcription Factor Associations 2026
Set type: transcription factor
Association: gene-transcription factor associations from automated text-mining of biomedical literature
Measurement: association by text-mining

Genes (49):
BCL7B BECN2 BET1 BFAR BGLAP BID BIN3 BIRC2 BLZF1 BNIP3L BRAF BRD1 BRS3 BTG2 BTG3 BTN3A3 BTNL3 C17orf75 C5 C6orf120 C7 CA1 CACNA1C CACNA1F CACNA1S
CACYBP CALM2 CALM3 CALML3 CALML6 CAPN15 CAPN3 CAPNS2 CASK CASP8AP2 CASP9 CBFA2T3 CBLB CCDC22 CCDC59 CCDC6 CCDC69 CCL18 CCL7 CCND2 CCND3 CCNG2 CCNH CCNI

Gene list: PMC12198892-pi-2025-0101-Supplementary-Material.pdf-52-BCL11B_BCL11B
Study: PMC12198892
